GO term: progesterone metabolic process
Species: Danio rerio
Database: Gene Ontology annotations
Description: The chemical reactions and pathways involving progesterone, a steroid hormone produced in the ovary which prepares and maintains the uterus for pregnancy. Also found in plants.
Identifier: GO:0042448
Synonyms: progesterone metabolism
Parent terms: is a C21-steroid hormone metabolic process; is a ketone metabolic process; is a olefinic compound metabolic process
Aspect: biological process
Evidence codes: IBA biological aspect of ancestor; IDA direct assay

Genes annotated directly (1):
- cyp17a1 (cytochrome P450 family 17 subfamily A member 1): acts upstream of or within, IDA PMID:25533464 | involved in, IBA
